mesenchymal cell differentiation involved in lung development (GO:0060915)
Homo sapiens, miEAA, GO Annotations indirect mature

microRNAs (4):
- hsa-miR-1-3p
- hsa-miR-125b-5p
- hsa-miR-186-5p
- hsa-miR-19b-1-5p
